# otolith mineralization

Organism: Danio rerio
Source: ZFIN single-gene phenotypes, by affected structure or process
Aspect: biological process

The precipitation of specific crystal forms of calcium carbonate with extracellular matrix proteins in the otolith organs of the vertebrate inner ear.

Genes whose perturbation gives this phenotype (1):
- gnptab (N-acetylglucosamine-1-phosphate transferase subunits alpha and beta): (disrupted) WT + MO1-gnptab ZDB-PUB-091023-51; (disrupted) WT + MO2-gnptab ZDB-PUB-091023-51

Identifier: GO:0045299
Parent terms: is a biomineral tissue development; is a animal gross anatomical part developmental process; part of otolith development
